Relations of Saccharomyces cerevisiae PLC1 in curated interaction databases, through Pathway Commons

PLC1 interacts with GPR1 (BioGRID) [PMID 10514491]; NAB2 (BioGRID) [PMID 19840948]; SSA1 (IntAct) [PMID 19536198]; VAC14 (IntAct/BioGRID) [PMID 18719252].